# SRSF6

Organism: Homo sapiens
Source: Harmonizome dataset Pathway Commons Protein-Protein Interactions
Set type: interacting protein
Association: protein-protein associations from low-throughput or high-throughput protein-protein interaction data
Measurement: association by data aggregation

serine/arginine-rich splicing factor 6. The protein encoded by this gene is involved in mRNA splicing and may play a role in the determination of alternative splicing. The encoded nuclear protein belongs to the splicing factor SR family and has been shown to bind with and modulate another member of the family, SFRS12. Alternative splicing results in multiple transcript variants. In addition, two pseudogenes, one on chromosome 17 and the other on the X chromosome, have been found for this gene.[provided by RefSeq, Sep 2010] (NCBI Entrez Gene Database, 6431)

Genes (1544):
MACROD1 LMNB1 RUVBL2 COPS6 PPP2R1B SRRM2 DRG1 NXF1 UBL5 TCOF1 ILF2 PIK3R2 H2AC19 NOP14 EML4 PRPF4 RPL22 TARDBP ATP5PB LIN7C PDHA1 GLYR1 MCCC2 POP4 EXOC3
HP1BP3 SNRPD3 LARP1B MRPL40 HNRNPM YBX1 KPNA1 CDK9 SRRT LYZ EP400 BCLAF1 TAOK1 RSL1D1 RPS6KA4 RBM8A MCM4 SGPL1 NUMA1 GTF3C1 MYL6 MAP2K7 SMARCC1 MORF4L1 PWP1
ZFR HSPA5 FGFBP1 RPLP0 TRIM28 ACTC1 HNRNPLL DBR1 SNW1 COASY RRP15 CCT8 RPL35 DDX42 SRI TUBB1 TAGLN2 RING1 AKAP8 ADAMTSL4 GTF2E2 CDK2AP1 EIF3G MRPS16 HDAC1
COPB2 RPS10 YWHAB PSMD13 PUF60 NUP205 CCDC59 NIBAN2 GTF3C2 ALKBH5 NOC3L BLM SMARCE1 NOP2 ANXA1 NUP210 LRRC59 GANAB PARVA GSTK1 RANGAP1 ASF1A RPL7 CAND1 PBRM1
HNRNPAB FBL ANKHD1 EPRS1 PLOD1 GOLGA7 H2AJ TUBA1C CLIC1 RPL23A CDC5L HMGB1 H2BC26 NOA1 DDX3Y CDC73 XPO6 SHMT2 NUDT16 MPG HSP90AB1 NUP155 DNMT1 NUSAP1 NUP153
UBC SCAF11 H2AC6 POLR1A ENO1 VDAC2 MRPS14 H2BC7 H2AC4 ETF1 SEPTIN9 PPP1CB PHF5A CDC27 SRSF11 ZC3HAV1 YY1 CSE1L AAAS YWHAE PRKCI GTF2I MDN1 LIMS1 CBX3
VTA1 SMC2 GSTP1 GNL3 PAN2 PGAM5 RAC1 PRMT1 AIMP1 ZNF326 STRBP RPL36A YTHDF3 RCC2 NMT1 ANXA7 NPLOC4 CKAP4 PDCD6IP METTL16 H2AC20 VASP ACTR2 ACP1 RPS8
DYNC2H1 VAPA NAPA CHTOP GART THBS1 SNRPB NQO1 RAE1 NCAPG RFC5 KRT19 DHX9 RPS14 GTPBP10 KHDRBS1 NUP54 NSUN5 PCCA FKBP4 MRPL22 NARS2 H2AC7 DDX41 POLR3A
MAD1L1 IPO5 FLNA NAT10 RPSA PPIE HIRA PUS1 GSDME SMARCB1 RAC2 CHCHD3 PSME3 RBM26 PARP1 HSP90AA1 SEC23B S100A10 CSTF3 RPS19 TSN H2BC13 ZC2HC1A ESRP2 RPS2
TUBB3 ACTR3 PIK3R4 CHCHD1 LUC7L CDKN2AIP KHSRP BAZ1A MCM3 NUDT21 KDM1A VCAM1 RPL7A DARS2 EHD1 EIF4A3 PTCD3 HIP1 PUS7 PDCD10 HS2ST1 S100A7 PSMA1 SYMPK RPLP1
RPP38 H3-3A NELFA NUP37 VAMP8 SNRNP200 EXOC1 PRDX1 MGME1 MOV10 CHERP AP3B1 NUP58 ACTB TSLIG3A POLR1G H2BC11 HNRNPA1 YES1 PPT1 RBM19 RCOR1 POLR2D UTP3 RNMT
TTLL12 EIF3C TSR1 XPA TARS2 RBM10 ADD3 RBMX LRRC47 RPN1 GTF2E1 ANKRD17 RPL32 SUPT16H THOC2 PRMT5 ITGA5 TUBA3E KRT9 BPIFC H2AC12 KRT16 RPS28 EXOSC6 PTPN23
EED SRP9 SF3B2 SRSF9 TRA2B MRTO4 TNPO1 LYPLA1 DHX30 POLE EEF1G GNA14 PI4KA GEMIN5 HNRNPDL HSP90B1 H3-4 H2BC21 LSG1 NUP188 ASCC3 DDX39B THUMPD1 SEC24C RBM45
ARHGEF1 EBNA1BP2 LYPLA2 PSPC1 LSM14A PPID LDHA ATRX DUS3L FHOD1 NAA15 CNP GNL2 CLPB ARFGEF2 ETV6 DIDO1 EPS15 RFC2 GNAI3 EXOSC1 LRRC40 RPS12 ARF3 LUZP2
HNRNPUL2 LRWD1 PGD POLR1C IGF2BP1 DDX1 EIF5B UBA52 FLOT1 YARS2 MYO1C HNRNPC ARL2 FASTKD2 SART1 POP5 WDR18 FANCI H4C6 APOE TSLIG3C IGF2R GOLGA2 COPS3 PELP1
HNRNPH1 SNRPD1 DDX55 H1-2 CTNNA1 PPP1CC CPSF1 SEC31B IMPDH2 EDC4 CELF2 H2AC13 PPIA DARS1 FIP1L1 POLR2B MLKL ERLIN1 XRCC1 LIN28B A1CF KIF27 COLGALT1 EIF3D NELFB
EIF3B ATP5F1A TERF2 CPSF7 GMPS BZW1 PSMC6 LARP4B KMT2D PPIB SND1 RPL13 ADNP DDX6 CALR IGF2BP2 CHD7 HNRNPA2B1 RAD21 CGGBP1 EPB41L5 PCF11 EEF2 UCHL5 HBZ
IMMT SMARCA4 SNUPN FAM120A PSMD9 GPI SRPK1 CSNK1A1 ATIC CYCS AP2S1 CDK1 SERBP1 NOP10 KRT2 RPL14 EXOSC5 RPL3 RBBP7 CPSF4 COPG1 SNRNP40 PARVB TXN MRPS9
TOX4 PDLIM7 PSMD3 CPSF6 SLC2A1 SF3A3 RBBP4 TRMT61A NDUFA2 KIF4A PSMA4 ERH STIP1 DTYMK GTPBP4 UBE2Q1 MORF4L2 TUBA1B JUP SNRPD2 PDIA4 CTSH DROSHA CCNB1 STAT5B
ZC3H14 MRPS2 RRP1B POP1 RPL18A CWF19L1 MYO1B SRSF3 COPA ARSB CLTC PPIH SDCBP NUP88 DDB1 SARS1 RAB35 HLTF THOC1 MED4 CMAS ANKRD30B EEFSEC HNRNPA0 KTI12
MAP2K3 ALYREF SRSF7 HSPD1 HKDC1 MBNL1 SCRIB MTFMT NME1 ATP5F1C RPL18 ATXN2L NUP160 AURKB EIF2S3 NCOR1 SYNE1 ZC3H4 CORO1C DKC1 ANLN LONP1 GTF2B PCCB TRIP12
CBL SAFB SPTAN1 MTREX H2BC5 PTPN11 EPS8L2 PCBP2 YWHAG EIF4G3 CPSF2 RPL6 EIF4E CKAP5 LARP4 ANXA2 NUP133 XRCC6 RPL10A PA2G4 RPS4Y1 NOP53 YTHDF1 MRPL48 ATM
CAMSAP3 PRPF6 RAP1B MTHFD1L PPIG ELAVL1 RPL26 MPHOSPH10 ARF5 GTPBP1 FTSJ3 TCP1 TPR DDX18 MRPS12 HEXIM1 RPL35A STON2 TIA1 NACA SMURF2 RPP30 PLOD3 HBS1L LIG3
ARRB1 ARHGEF2 RPL30 HDLBP TUBB6 LYAR PBXIP1 EIF3H RBM17 MYH14 DHX15 AUH NUP62 DHX8 EIF3M DDX5 PSMB2 POLDIP3 BRIX1 PSMA7 MRPS7 EPN1 RAB10 UBA5 RPUSD2
KIDINS220 SLC25A3 EIF3A ORC3 SEC31A PLK1 FAU RPA2 IGF2BP3 CHTF18 SART3 H1-1 DDX27 TAF15 GAR1 SDHB RPS15A GNB1L KCNAB2 PFDN2 DNAH2 SON UNC45A TIAL1 PHGDH
HMGA1 COPG2 SSBP1 PNO1 HBG1 POLG2 GAPDH SLC1A3 PABPC4 NBN NUP50 PPARGC1A SEH1L ATP5PD ABCF1 SRPK3 MCM2 U2AF2 NCOR2 CASC3 ARF4 LDHB DECR1 NUP98 MBD3
MARCKS MARS1 DEK NUP107 KIF21A FMR1 EPS15L1 ORC2 TFB2M RBM14 PNP MRPL19 RRP12 EEF1D ACIN1 GVINP1 SEPTIN2 SF3A2 HSPA8 USP48 DHX38 NR2F2 CSK NELFE SRP19
ARPC3 CWC22 EPPK1 CELF1 PLEC PRDX2 EIF3L NAA38 RPS6 TP53 EEF1B2 MRPL43 ANP32B PIP4K2A CNBP G3BP1 BRD8 SRPK2 SRSF1 SCAF1 USP39 TSLIG3B CAPZB ZNF787 TRIP13
CCDC86 TYMS ASF1B RPS29 BANF1 USP7 PKN2 MAPRE1 HNRNPUL1 STRAP LRPPRC CCDC137 MARCKSL1 SEPTIN7 RANBP2 QARS SSRP1 POGZ ESYT1 EXOSC4 RPL37 TOE1 RTCA PAXIP1 RPS11
SRP54 IPO7 PYCR3 SLTM CCT3 TMEM214 DECR2 HADHA MRPS18C BARD1 ZCCHC8 MRPS23 SLC25A5 POLD2 ACTG2 API5 NOP56 TRIM29 TERF1 KRT14 EIF3E RXRB YWHAZ LSM6 ATP5F1D
HSPA9 TBL2 GTF3C4 HELLS H1-10 MRM1 LARS1 HARS1 MRPL16 MACF1 PKP3 RFC4 FAR1 CAPRIN1 MRPS34 RNPS1 APRT LSM7 KIF11 LLGL2 HSDL2 SYK AKR7A2 MTHFD1 TOP2B
CACYBP PSMC2 BUB1 POLD1 SF3B3 EHD4 RPL11 CCT5 MRPS35 SF1 NFIC HNRNPH2 PSMD12 KPNA2 AQR RANBP1 SHOC2 RRS1 RAVER1 CDC40 SCAP PABPC1 DEPDC7 BTAF1 DDOST
PECR RAD50 SRP14 EIF4G1 ZC3H15 STAG1 S100A8 TUBB POLRMT RPL19 SRPRB PDF DNAJC7 GULP1 TRUB1 MACROH2A1 POLR3D GP1BB NUP93 PCBP1 MRPS28 UFL1 ILK DHX16 EIF4G2
MSH2 DNM2 NARS1 BUB3 SUB1 MRPL11 CSNK2B H1-4 HMGB2 TUBA4A MAP4K4 KRT1 CCDC88C PNPLA6 PFKP PNN HEATR1 BUB1B PFKL NR2C2 CNOT1 TUBB4B BUD31 SNRPF INPPL1
HDAC2 U2AF1 CDK3 AURKA TUBGCP2 ABCF3 XPO5 RASAL3 MYO18A RPS4X DIS3 EPB41L1 BABAM1 ZRANB2 HNF4A CPT1A HNRNPA1L2 AKAP1 PAICS RPN2 SAFB2 RPS25 DDB2 NIPBL LUC7L2
GOT2 UBL4A POLR3C RPL24 TUFM YTHDC1 PSMC4 CAPZA1 RPS27 HNRNPR RPS20 NSUN2 SRRM1 C19orf53 FUBP1 MPO PPP1CA DAZAP1 CAVIN3 CDC42 RPS16 PAK4 EHHADH EIF3K TAF12
PPP1R10 RPS6KB2 PKM DNM1L PUM2 EXOC2 P4HB DNAJA1 SMARCD1 PURA DIAPH1 HMGB3 FUS ACOT9 NCAPH NOP58 RTRAF ZYX CIRBP XRCC5 INTS1 SRSF10 UBE2M NACA4P RPS17
UBR4 SETX H1-3 TTC9C ALDH18A1 U2SURP APOBEC3C XRN2 BLVRB PLRG1 SAR1B KCNAB1 CFL1 TTK LACTB CHLSN RIF1 UBB PYCR1 QKI SNU13 RPL10 INTS13 ANXA5 CCAR1
ILF3 VCL LSM1 RCN1 YWHAQ MYO15B CTTN HSPA1B VDAC1 H1-0 VCP HBG2 GNB1 HTATSF1 ATAD3A MKI67 HBE1 ACSM3 SUZ12 WDR33 DYNC1LI2 SRSF4 PES1 MRPS27 DDRGK1
EIF2AK2 DDX23 H2BC12 FEN1 C1QBP RUVBL1 EEF1A1P5 MAGOH CALD1 RPL26L1 ROCK2 MOGS LGALS1 H3C15 MDM2 TFRC NUP42 MYO6 SPATS2L SDAD1 MRPS31 PEG10 RPL37A PTGES3 RACGAP1
NUP214 CLASRP MAP4 H2BC18 NELFCD CTNND1 RAP2B ASPH TJP2 FXR1 ERI1 KIF2C PAFAH1B3 RPL8 SMARCAD1 TSLIG2 SF3B1 UBA1 RFC3 MIF CAPG FN1 BZW2 RAMAC CPNE3
FUBP3 GRB7 WAPL KRT8 C11orf68 HNRNPF H2BC9 GATAD2B CRKL CAPNS1 POLR2E SRSF2 SCYL2 PRKAG1 RPS5 RALY RTCB TCERG1 CLK1 DDX19A RPS18 KLF16 NOC4L NDC80 PSMD2
CENPV DBN1 FYTTD1 RAN HBA2 EEF1E1 LMNA CSTF2 GNB2 EWSR1 RBM39 DCTN2 ARID1A RPL17 KARS1 H2BC12L RPS3A ITSN2 ATP5PO AP2M1 DDX54 ACO2 VIM EPB41L2 ATP9A
H2AC1 CCT6A BCAS2 EMD HADHB PRPF40A SMCHD1 GRB2 EIF4A1 METTL17 TOP1 ALMS1 NOP9 SNRNP70 TARS1 CSTF1 PSMD11 IMP3 PEG3 H2BC15 SRPRA RBM22 PSMC5 MICU1 UBAP2L
PRPF8 VRK1 IQGAP1 ANAPC1 GLRX3 LSM3 GRSF1 CDC23 RARS2 ABT1 SF3B4 PFKM AFDN TRA2A HIP1R VARS1 RPL23 UPF1 EIF3I ACTN1 ACTL6A NACC1 MCCC1 WDR5 HNRNPCL1
HEXIM2 AHNAK TRMT6 PRKDC SF3A1 NOP16 NTPCR CHD1L YARS1 RPS3 MAPK1 SCAF4 GALK1 TRMT112 RBBP5 PICALM IK DNAH1 INTS12 H1-5 TUBGCP3 H2AC25 PTBP1 PTRH2 NDUFS3
TAF9 SMU1 ABCE1 UBE2N G3BP2 ARAP1 IPO9 PGK1 DDX17 CHMP4B DDX56 PMVK SAP18 CCT7 ATP5F1B PPP2R1A AFG2B TMEM109 SFPQ HPSE AGBL1 SUGT1 SLIRP CCT4 DAP3
NUP85 CWC15 EIF4B MTA2 PTBP3 TWF1 AIMP2 UCK2 OLA1 SNRPC AFG2A CANX BCL7C TRIM25 STAU1 CHD3 SMARCC2 MLH1 DPF2 MARK2 FSCN1 MCM5 PAK1 EXOC7 CLTA
CKB DDX39A RPL13A CCDC9 GATAD2A ALKBH7 GNB4 MRPL12 HNRNPU RBM27 MEMO1 USP10 CHEK1 DMAP1 PPA1 RPS13 NCAPD3 DDX21 COPS5 CCDC124 ARCN1 RPS7 AP1B1 FERMT1 HARS2
PIN1 PCM1 NDUFS1 POTEF YTHDF2 HSD17B10 SMC4 STOM TSG101 ZC3H13 ASS1 ACLY GTF3C3 EXOSC10 NPM1 TRIM56 THRAP3 EFTUD2 PHB1 HSPE1 VARS2 HNRNPK PRRC2A SNRPB2 KRR1
MGMT KRT6A SYNCRIP PSMB1 TDRD5 TOMM34 TF EIF3F MSH6 CHD8 CUL1 H2AC14 RBBP6 H2BC17 PSMC3 NME2 RCC1 ALDOA CLP1 MRPS18B MSH3 PSMD1 DNAJC9 LAD1 SRP68
KIF2A BRI3BP RBM12 RPL31 DYNC1H1 RACK1 TLN1 ACTN4 HACD3 RPL5 PRP4K RPS23 HK2 CAD CPSF3 APP TJP1 PRPF31 POM121 DCTN1 BYSL GEMIN4 GSN PDIA6 RBM42
NSUN4 CSDE1 POLR2H EEF1A1 TRAP1 MED1 MAGOHB DDX47 SRSF5 SPTBN1 ZNF638 RBM4 NR2F6 HSPA12A ASB18 H3C2 SRSF12 ACTR1A RPA3 SNRPA1 POLR3E SOX15 ESR1 AARS1 EXOC4
RNF2 RPL38 SF3B5 POTEE MYBBP1A POLD3 TOP2A TUBG1 NOLC1 CAVIN1 SLC3A2 PUM1 SMC3 HSD17B4 RECQL DPY30 HNRNPD PABPN1 SMN2 CHMP2A NUCLEOLIN TFPI RPL12 APBB1IP DDX3X
IST1 RPS21 MRPL9 GRPEL1 SNRPE INTS3 TBC1D15 COBLL1 NUP43 RPS15 PHB2 TBL1XR1 UTP14A SSB TECR NONO FASN NOB1 NSF SUPV3L1 POLR2A SHROOM3 METTL1 BUD23 AK2
RPL13AP3 VPS33B ENAH ME2 MRPS11 RBM28 RPL15 RPL28 DHRS2 C1orf35 DDX50 UBE2NL MAZ PRKRA DIAPH3 TUBA1A FLNC WIZ POLR2C PARP4 EIF2S1 CTSD RPL36 RPA1 RPS24
DOCK1 FARSB GRWD1 RPL21 PDIA3 ESD RPS9 SDHA ADD1 APEX1 PDCD6 UTP18 STMN1 PRDX6 LARP1 UHRF1 RPL36AL EIF2S2 MRE11 SMARCA5 ZFP91 PPIL4 IARS1 RPL27A EMG1
PCMT1 RBM34 RBM15 H2BC14 TKT TRMT2A HNRNPL POLG NUP35 TMPO RBM3 COL17A1 RPL27 CHD4 PYM1 MVP CRNKL1 RNASEH1 ACAT1 ARF1 PSMC1 PPIL1 SRSF8 RARS1 GUF1
MCM7 AIFM1 IGHG1 LSM14B SUPT5H HNRNPH3 RFC1 LLPH CUL2 NFATC2IP GPKOW AP2A1 ZC3H11A SRM CDK12 OXSR1 YTHDC2 RPS4Y2 TFAM KIFBP THYN1 EIF4H SRP72 CDC16 DDX46
WDR36 PRPF19 EXOC5 RAD18 NUF2 HSPB1 RIOK1 XAB2 BOLA2 PRPF3 CAPN1 PFN1 METTL13 DOCK2 CD2AP FARP1 CSNK2A1 VPS35 DDX19B NCAPD2 RPL34 SMC1A SNRPA UPF2 ATR
RPL4 SNX3 GSPT1 RPS26 YBX3 SREK1 XPO1 RPLP2 ZCCHC3 DNAJC13 IFI16 COPB1 GCN1 CCT2 ACTA2 MAGED2 CCNT1 ATP5ME UBTF MATR3 PDCD11 MAP2K2 LDLRAP1 CRYBG1 DSP
LUC7L3 PSIP1 KCTD12 HNRNPA3 KPNB1 ESF1 FLNB FERMT3 DNAJB11 MTDH SMARCA2 MIDEAS NUDC PRRC2C POLR2I H2BC3 SQSTM1 LSM2 MYH9

Link: http://www.ncbi.nlm.nih.gov/gene/6431
